Compound: PD086146
Species: Homo sapiens
Database: Probes & Drugs

Targets (5):
- S1PR1 (sphingosine-1-phosphate receptor 1): cellular pActivity 9.9
- S1PR2 (sphingosine-1-phosphate receptor 2): cellular pActivity 6.25
- S1PR3 (sphingosine-1-phosphate receptor 3): cellular pActivity 8.56
- S1PR4 (sphingosine-1-phosphate receptor 4): cellular pActivity 7.8
- S1PR5 (sphingosine-1-phosphate receptor 5): cellular pActivity 9.19
